Organism: Mus musculus
Source: Gene Ontology annotations
Aspect: biological process
Evidence codes: IDA direct assay; IMP mutant phenotype; ISO sequence orthology

Genes annotated directly (3):
- Ptprd (protein tyrosine phosphatase receptor type D): involved in, ISO
- Il1rap (interleukin 1 receptor accessory protein): involved in, IDA (occurs in glutamatergic synapse; occurs in cerebral cortex) PMID:22357843; IMP (occurs in glutamatergic synapse; occurs in cerebral cortex) PMID:22357843
- Il1rapl1 (interleukin 1 receptor accessory protein-like 1): involved in, ISO

Further genes annotated to more specific terms (12):
Nrxn3, Cbln2, Efnb3, Cbln1, Grid1, Nrxn1, Cadm1, Nptn, Farp1, Grid2, Tenm2, Dag1

GO term: trans-synaptic signaling by trans-synaptic complex
Cell-cell signaling between presynapse and postsynapse mediated by a trans-synaptic protein complex.
Identifier: GO:0099545
Parent terms: is a trans-synaptic signaling
Child terms with annotated genes: retrograde trans-synaptic signaling by trans-synaptic protein complex (4); trans-synaptic signaling by trans-synaptic complex, modulating synaptic transmission (8)
